# Cancer of hypopharynx

Organism: Homo sapiens
Source: Enrichr library PheWeb 2019
Set type: genes mapped to variants associated with a trait
Resource: http://pheweb.sph.umich.edu/

Genes (10):
COL24A1, CTNNA2, GPC6, JADE1, NCAM2, NCS1, PRKG1, RSRP1, SCLT1, TMEM114
